Gene list: gracile nucleus, left
Species: Homo sapiens
Database: Harmonizome dataset Allen Brain Atlas Adult Human Brain Tissue Gene Expression Profiles
Set type: tissue
Association: gene-tissue associations by differential expression of gene across tissues
Measurement: gene expression by microarray

High expression (1642):
BST2, TNFRSF10A, CST5, OR6C74, OAS2, PPP1R27, GUCD1, CBX2, FOXL2, ACSM1, MX2, KLK15, CCM2L, FOXN4, MLKL, ZNF407-AS1, GUCY2F, CASP5, SLC7A5, OAS3, HDAC2, SCD5, KRTAP20-1, MIDN, RAB32,
SPMAP2, GK5, ITPR3, GPAM, SAMD4A, KXD1, NOC3L, LAP3, TRIM8, POLR3D, IL3RA, C2orf72, PARP12, SLCO2B1, GPR27, XAF1, TAP1, DKFZP434A062, OR8B8, NDST1, CALCRL, INPPL1, NOSTRIN, TKTL1, KRTAP19-1,
STARD8, OR6C65, SOX7, SERPINH1, GAREM2, CCR3, MARCKSL1, RIN3, DPEP2, UEVLD, POMGNT1, DTX3L, METAP1D, HMSD, APOL3, SAMD8, MYO1A, ACSL5, EMILIN2, ABCB1, PEX16, CCNI2, HDAC1, SLC38A12, HLA-C,
PACS2, IFI44L, GIMAP4, LOC100288560, TTC4, IL32, B2M, SRC, ADGRF5P1, PNP, ANO8, URM1, EPSTI1, YBX2, RAB31, COL14A1, MYOZ3, DDX11L2, CA5B, HRH4, ZNF548, MYLK2, H2AX, WDFY3-AS2, PPP1R3B,
DBX2, BCL10, ST6GALNAC1, LBR, HSD17B7P2, NOTCH4, PLCL1, USP18, ARLN, PIGM, SLC25A33, ACER2, APH1B, GLIPR2, SLC35B2, BIRC7, INHBB, IFIH1, PI16, POM121C, TFPI, FRK, CRIPTO, MRPL19, PAQR6,
SLC13A5, ZNF624, PARP14, BCL6B, FAAH, HOXB6, FAM168A, CASP10, PLOD3, KCNJ10, CTSLP6, STMN4, FYCO1, BCL3, TBC1D22A-AS1, RGS5, SOD3, HERC2P2, PEPD, ADAM15, SMG5, IFI44, NME8, FLI1, CORO1B,
IGFBP7, ITPR2, OR6C76, KCTD18, ITCH, ROBO3, COL12A1, TBXAS1, RAP2C, SEC14L4, DDR1, MSTO1, CAVIN1, DENND2A, MAPKAPK3, CLEC17A, MFSD2A, IFI16, CMYA5, TCN2, DDX60L, IRF7, HLA-DRB3, TMEM184B, GPR37L1,
RASSF2, STAP2, ERG, LOC100190986, PECAM1, CARD6, LRP4, SCNN1B, SERTAD2, HHAT, CMC4, HCAR1, GRAP, HOXA5, RNASE4, ACSBG1, UBALD2, FAM181B, BAX, CYYR1, HBM, PYGM, HOXD1, KCNQ1DN, MAGEA6,
TBX6, PIK3C2B, ABCG2, MLEC, SLC7A2, PLEKHF1, CTSV, NEK6, LPAR6, TAF11, TP53INP2, WDR45B, NCSTN, PEX19, RUVBL1, SLC39A8, HRC, TLN1, KCNJ16, ZNF22, DHRSX, RHOB, SLC2A1, HTR3C, SPSB1,
MBOAT1, IRF9, ZNFX1, RNF135, AK2, TMEM139, HLA-E, FAM95B1, MORC1, TTF2, PLCB3, AGTRAP, FMNL3, RORC, RELL1, TRIM16L, LOC100240735, ASB5, PADI2, TGM2, SQLE, VSIG10, BACE2, LGALS9B, PLA1A,
CXCL11, HYAL2, PSKH2, CCRL2, TIE1, DHCR24, SCARF1, PGBD2, PCSK6, PRR20A, PODXL, PDE4B, ZNF705D, CCNE2, SGMS1, CHKA, ARHGAP30, TTLL4, SGCD, MYO1E, GJC2, GIMAP5, FAM217A, PTPRH, ACVRL1,
MYORG, CYSLTR2, FTH1P20, SNX1, SAMD9L, EDN3, FGR, JPT2, CERS2, PTGFRN, MFNG, FAM234A, LILRB2, GPD1, NECAP2, TMBIM1, CNTNAP4, SP140, ADGRF5P2, NEDD1, MATN1, NRARP, PARP9, ABCA9, IGF1R,
HEPACAM, VCF1, RFFL, RAB5C, ICAM1, CEP164, MVB12B, RBMS2, CARD10, SP110, RNF144B, TRAK2, KIF5B, VWA2, ARRDC2, HHEX, SOX13, TTTY13, GIMAP2, CADM4, FLT3LG, KRTAP6-3, HEG1, KLK6, SMG1P5,
RAB11B, ACOX3, HAMP, PRELID3B, EIF4E2, PPP1R10, CUEDC1, GIMAP8, ZNF672, MCL1, IPO13, BCAS1, KDR, GABRR1, PCED1A, PLA2G4A, ARHGAP31, ATP1A2, C7, INVS, CFB, ZNF853, NOS3, AMOTL2, CDK18,
PAQR8, SLC35G3, UBTD1, EFNA1, ADRB2, NRBP2, EMCN, ARHGEF5, TRPM6, TMEM44, TIMM10B, THSD7A, CHMP6, KRTAP10-5, NUDT13, CCL2, SZRD1, GBA3, DHODH, SNAP23, C1QTNF1, INTS1, FOXF2, LOC100270746, PLCD3,
LRP1, SLC19A3, SLC9B1P1, BOK, HOXA7, PRR5-ARHGAP8, MATN1-AS1, TMEM123, SLC16A4, MTHFSD, CASP1, BKGD, ESYT2, NUDT6, NOTUM, ROPN1B, RIPOR3, DIPK1C, IFNGR1, DAZAP2, CHST7, SH3BP2, TRAF6, TMEM273, LEMD2,
AGFG1, GLO1, MGME1, SYPL1, ZBTB42, PLA2G5, MYH9, PPP1R18, IFITM1, GIMAP1, SRPX2, ALOXE3, PLA2G4C, PML, RBPMS, S100B, MICALL1, ZNF488, AQP6, ID1, TCF3, ADAMTS4, TACC3, IL4R, NUBP2,
FGFR2, QSOX1, RAI14, BHLHE41, FA2H, COL18A1, NDC1, TGFBI, PDGFRB, KDSR, PRR5L, LRIG2, RTL3, GLUL, ECSCR, FBP1, SOX17, IFITM3, STAT1, MOBP, ZNF324B, MSMO1, FZD10, PTGDR2, SLC15A3,
SMOX, SETD9, DBI, ZNF295-AS1, UBE2D4, BTN3A1, PSKH1, PLEKHB1, ATP6V0E1, KLC1, MINDY1, PRKCSH, CRIPTO3, DDX43, KLF2, ZNF35, SNHG32, NUDCD2, BCL2L12, IL31, OR1K1, SALL1, HLA-F, GPANK1, KRTAP21-1,
UGT3A1, NFKBIA, RILPL1, HSPA12B, KCNMB3, CCL19, CFAP97D1, MTA2, DHTKD1, CPXM2, IFIT1, ZNF664, GPIHBP1, RSAD2, TNFRSF1A, BCOR, FCGR2B, HBG1, STN1, HS1BP3, UBE2J1, EIF4EBP1, ABHD5, EHD4, DTNB,
CD68, IFI6, APOBEC3D, MRS2, TRIM56, IVNS1ABP, ADGRF5, LRRC70, IKZF2, DMBT1, KATNIP, PROSER2, FAM124B, IL10RB, FNTB, FIMP1, PACSIN3, CCDC166, ISG20, PLP1, PLSCR1, PMAIP1, SLC19A1, ACTMAP, UNC93B5,
FBXO32, LINC03122, RBM28, LZTS2, TMEM35B, SMARCAL1, MMP14, NKX2-2, LMTK1, TSPAN8, HOXD3, SLC5A4, ELF1, USF2, PRKD3, ITIH2, SPINK8, SGCB, CANT1, MTARC1, MYL12A, ADGRA2, FOXQ1, GATA2, BMF,
SIGLEC14, SAMD9, DAB2, ACY3, USP30, ARHGEF1, ARAP1, CYP2J2, TTC23, CEACAM1, NTN3, NMI, FGF23, PNPLA1, ADGRL4, TLR3, CHST3, WNK1, C1QTNF8, LINC00997, TENT2, A2M, WWC2, LRR1, WASF2,
TESK2, FILIP1L, PSMB8, PLD4, ANKRD18A, PGBDF, BTBD16, LIPC, SLC25A29, CERS1, HOXA2, FMNL2, PSMB9, TMEM98, LINC00671, PEX10, GATM, GBP5, MIER2, LDB3, COA5, CMKLR1, BATF2, LCOR, TOR4A,
NID2, RCL1, SLC38A5, PAX1, GALNT8, HOXB3, MYRF, CMTM3, MAP3K19, PGAP2, HMOX1, LILRP2, CYBC1, NDE1, HAPLN2, ASPRV1, PARD6G, SLC3A2, PRX, TMEM37, HAGLR, HOXB4, C6orf47, TUBB1, FAT1,
CSTF2T, CD48, ADO, NIPAL4, MYL2, HBG2, SLC30A1, SLC12A2, CPD, CLDN5, ARHGAP17, RGCC, ABHD11, SLC2A4RG, PREX1, BCDIN3D, SWAP70, ELP2, SLC48A1, GM2A, KCNJ2, SGK3, VASH1, S100A16, HLA-J,
CATSPERT, F10, TMEM86A, STK3, SNX29, MTURN, PEDS1, EPAS1, ALDH3B1, GALNT15, RHOA, APOBEC3B, CHADL, AMPD3, SWSAP1, RPSA, CARD14, C1orf198, PHF10, CARD8, SOX18, DPYSL2, MILR1, NEMP2, APOLD1,
ZBTB47, HCCAT5, PSMG2, CNN2, TRPM5, OR2H2, RHBDL3, AXDND1, RIOX2, SEPTIN10, CHST14, PLA2G4F, ERAP2, H2AC6, RASSF8, GRB14, LHPP, MIR1915HG, UBE2Q2, TMEM204, NTPCR, FN1, LIN54, ATP2A1, RIGI,
AGPAT3, RAB20, MIR3667HG, DAAM2, ZNF385A, PAK2, SFN, AIF1L, ZNF705A, YES1, IL36A, TMEM174, TMBIM4, NFE2L3, ERLN, TMEM140, PTDSS2, OR2A9P, CCDC69, HMBS, IRAK3, SCCPDH, ABL1, KRT8P41, PDE8A,
CLDN23, MTMR10, DHCR7, SMIM7, FOXC1, HTRA3, RPL23AP53, MX1, FGF10, CDK2, PLEKHG4, OR7E156P, MPPE1, SHISA6, SLC37A2, HPGDS, C12orf76, CHCHD5, DOCK1, TBC1D12, TMSB4X, ANKRD40, TFEB, SEMA4D, SLC4A2,
ICAM2, ZNF684, TMEM43, BAG1, PRRG1, CA5A, DCP1B, RAB9A, RTF2, PRDX6, DPYSL5, INS, COL4A3, TLL2, ERMP1, TJP1, SMG1P2, TYSND1, SCGB2B2, ZFP36L1, DNAJC1, LAMC3, ZDHHC9, CASP4, UGT8,
OTC, PYGL, RPL34-DT, SYNJ2, AHCYL2, SEMA3G, CNDP2, SLC7A10, VWF, ZNF691, SIRT2, CPSF2, C1orf122, USHBP1, HEY2, LOC100129034, SEC61A1, TJAP1, SFT2D1, UBE2L6, RNF213, LIMK2, PPP1R14B, MS4A15, CXCL16,
SH2D2A, BBS9, LY6S-AS1, AFAP1L1, RAC3, GNG7, TMSB4XP8, TJP3, FLT1, SYVN1, GBP2, SNHG5, CH25H, NUDT5, WWC1, SHROOM4, VEZF1, ST6GALNAC3, ZNF646, LOC440292, KLHL21, TMEM89, LOC646670, BUD31, TRAM2-AS1,
ZDHHC14, ABTB2, HES1, APIP, ADCY4, H2AC17, NES, CTSS, BTG2, COL5A3, ST3GAL4, NELFE, ZNRF2, TBX1, TLCD2, DUX4L3, UTRN, SLAIN1, ARID5A, NAV2, RAB7B, PIP, LPXN, GJB1, FAM194C,
AASS, TMEM53, GLTP, CMTM6, CC2D1B, MPZ, CGNL1, OR7E24, PCED1B, UPB1, PFKFB3, IFIT2, PKP4, PPIC, LINC02381, GXYLT2, RMDN1, FRMD8, CCIN, CARNS1, HMGXB3, NKG7, RPLP2, ZNF146, C1orf174,
LIMD1, SH3PXD2A, FXYD5, FAM151A, CHP2, C1orf56, VEGFB, USP53, GYG2, RFX2, PSEN1, C8orf82, SUPT20H, CCNB3, SLC6A9, PRRG2, NOTCH1, VASP, OLIG1, DCAKD, DNAJB6, HIBADH, GEMIN8, IL15RA, DUXA,
CLDND1, IFI27, BAZ1A, LPAR3, ATL3, SUCLG2, SLC38A3, FECH, SLX1A, MAP3K20, RTKN, SLC31A2, HESX1, KLRB1, AQP1, CPOX, SEC14L2, IFIT3, SUPT4H1, HEPH, NSMCE1, GNA13, PAX8, CDK15, NLGN3,
CDC14B, C11orf24, UBE2F, GAB3, SELPLG, RAPGEF5, LOC90246, SP1, TRIM38, ATP1B2, MT1F, CRYAB, SLC19A4P, GAS2, ARSI, BAMBI, FKBP10, HMMR, STX8, HOXA4, SLFN5, STX2, RBM3, PRSS47P, SOX2-OT,
FAR1, NFYB, IRF8, OXTR, ZBED1, FLJ12825, ILK, C1orf54, CAV2, ARHGEF10, MAP3K11, ZNF70, GNAI2, C16orf78, IGFLR1, RHBDD1, DST, AGPAT4, SLC16A3, MAGEA8, PAFAH2, FMOD, PBXIP1, IL6R, APLN,
ZFP36L2, HLA-A, FANCF, OR7E36P, MID1IP1, LLGL1, ZNF707, UGT2B15, LOC100131170, FOXB1, RIN2, DOCK6, MYCT1, SPECC1, KIF13B, FPR1, SLC35A4, USP17L8, HDAC7, TBX3, FUBP3, LOC728533, ARVP6125, PAQR4, MRPS14,
LOC646513, STAMBP, SHKBP1, LITAF, LETM1, NKX6-2, SLCO1A2, ZC3H10, TBC1D22A, CAPN3, TNFSF10, PLEKHG1, FAM186B, GALNS, ASB18, STX16, JAM2, PTP4A2, TRPC2, LOC729088, CACTIN, CLEC2B, BNIP2, TDRD7, TRIM41,
IAPP, LGI4, ZNF101, TGFB1, SLC6A6, BMP6, BACE1, LAMTOR1, BMP2, NPC1, TMCC3, DIPK2B, EFHD1, WWC3, TMC6, DTX2, ASCL1, WWP2, SLC45A3, CDCA3, TNFRSF21, COBLL1, DDX60, GBP4, ENPP4,
LOC729173, KANK1, RNF141, C20orf96, GNAI3, RERGL, SF3B4, SCD, LGALS9, ITPKB, TSPAN15, MAP4K4, CYP3A4, NEAT1, TNKS, SOX3, HSPB6, ST7-OT3, HOXA3, TTLL5, TMTC2, YIF1A, CBARP, DLC1, FRMPD3,
NCAPD2, ANGPT4, TMEM88, DOCK10, LRRCC1, ALG3, CILP, EFS, ALAS2, FGFR4, SPATA25, TF, CPS1, FAF1, KIF11, IL10RA, GHRL, REST, SH3TC2, AAMDC, GNA12, MOB3B, VAMP3, CLEC10A, DNM1P46,
POU4F1, CARF, GALK2, FLNC, GATC, NXT2, MBP, NKX6-1, CCDC167, VSTM4, SNX6, KRTAP10-7, ZEB2, TATDN3, LGALS9C, C8orf33, TRIP6, PPP1R14A, MYO10, PLEKHH1, MINK1, IFI30, KANK3, TFG, COL16A1,
HLA-H, WIPF1, HAUS6, ARHGAP22, TRPV5, TGFBR3, CLDN11, SASH1, CALCOCO2, GAB1, CDK2AP1, ASPN, PMP22, PRELID2, GJB6, RAMP3, FBXO46, ITGAL, FYN, PNPT1, SPPL2C, CCDC15, DMRTC2, SCARA3, CEP85,
MDM4, CDK5RAP2, EBI3, OTUD7B, TGIF1, LINC01144, TM4SF1, DNAJC14, ENPP6, SNX22, TGFBR2, ISOC2, HSPC081, JPX, TTYH2, DUSP1, REEP3, RBX1, TRIM22, SP100, RFPL4A, TAX1BP3, SALL3, MARVELD2, MYH15,
CRTC3, RRAS, PARP3, ANLN, SPOUT1, TMEM256, HCP5, CYTIP, MAGT1, TAPBPL, SERPING1, KRT6C, CYP51A1, FLJ45079, ARHGAP19, TRAF4, TRIM27, MOSPD2, MIPEP, ITGA1, LIMS3, ACTL6A, CLCA4, LMNA, HTR6,
ANP32B, MMS22L, NOP9, INSYN2B, GNG11, KCNE4, CCDC102A, SKAP1, SLC35D2, NUTM2E, LRRFIP2, SLC9A9, USH1C, PPARA, EPB41L2, RIPPLY3, AGGF1, BIN2, ACP5, DUSP22, ITGAD, NEK3, FAM149B1, PPP1R3C, RECQL5,
SUMF2, UBA3, ADI1, CDK6, BRD2, HLA-DMB, RDH11, CUTALP, CINP, CD34, LOH12CR2, ZNF470, ADSS1, ITGAV, ELOVL7, OLIG2, HLA-DRB5, CRYBG3, RNASE2CP, COL9A2, FAM89A, ATAT1, FOXD4L4, ANKRD13A, STIMATE,
JMJD6, AOAH, TXLNA, ADRB3, CCDC68, GFAP, ECHDC1, SLC22A12, TM4SF18, PAQR5, SGK2, CDKN1C, THEMIS2, HERC5, MCM7, GPM6B, TMEM185B, HPN, GBP3, SLCO3A1, ADCYAP1R1, SMO, MCM3, FRYL, HNRNPL,
PHAF1, DAPK2, NFKB2, AOC1, LANCL1, CNMD, OBP2B, ACSL1, POLR2C, KY, OR2Y1, TMED10, PLAT, EMC6, UACA, FOLH1B, FEZ1, MAPK4, ASAH1, RREB1, ZFP36, OLFML2A, SOCS3, SRARP, SLC6A11,
MOG, ELOVL1, RNF125, TNIP2, IRF2, LEPROTL1, COL3A1, FGD5, PARVA, TFCP2L1, GPRC5B, CHRNA2, ARL13B, DHFR2, NAMPT, WWTR1, FBXO7, LRRC17, OSER1, SLC52A3, LRTOMT, TDRD10, LY86, INTS13, RHBDL2,
RAB13, HNRNPF, HIP1R, UBR2, S1PR5, SLC50A1, VAMP5, SLC5A11, LOC645195, ZNF428, CCDC159, LRRC8C, FNTA, GABPB2, DBNDD2, GBP1, TMEM151A, GPR62, ADAM19, LMO2, PACC1, EXD2, KPNA1, TNS1, COPZ2,
QDPR, GPSM2, CCDC80, IGFALS, LBX2, FCGRT, CNDP1, STK40, BTN3A2, LILRB3, MLPH, GAFA1, TSSK3, ALDH18A1, RAP1B, LMCD1, HERPUD1, WFS1, UBE2G1, SRGN, MVK, PPP1R3D, ELF4, SMAD6, DENND2C,
ABCC11, GGT8P, TMEM209, FXYD3, LINC00472, RMC1, ATP11A, CENPN, C19orf53, ISG15, EDDM3A, CDK19, PIEZO2, NCKAP5, SLFN11, DNHD1, PIK3IP1, CSF2RA, HBA2, DLL1, MPST, SPRR1B, DDR2, ADARB2, MED12,
LSS, LAMB2, ERLIN2, NFKBIZ, KIF23, ADH4, MOCS1, GMFG, SERTAD1, APCDD1, ERBIN, GSX1, GLDN, SQOR, ATG12, FPGT, CHAC2, C2CD4D, DNAJB1, IAH1, SYNGR2, SIK1, PLEKHG3, IER2, LOC728819,
FUT7, LOC145783, TMEM87A, SGTA, SEPSECS, DNM2, ITGB8, SPRTN, SLC9B1, NBPF4, ASAP3, STAG3, SECISBP2L, ADM, PPP1R3G, AUTS2, IL20RB, HIC1, TMBIM6, MYLK, PPP2R5A, MDM2, KCNV2, DERA, CHI3L1,
C1orf226, ZNF366, ATF3, TRIM65, ORAI1, ZHX2, TRA2A, FAXDC2, SPRR4, CTHRC1, TP53TG1, TNFAIP3, FBXL7, SLC8B1, ARRDC4, TAF8, CA14, MAG, CD109, TZMP1, C15orf62, CKS1BP6, OSTCP2, NEO1, SLC6A10PB,
LMX1A, HOMEZ, IFITM2, ERF, CPEB2, LOC727799, RLN2, PHYHIPL, POU2AF1, CENPBD1P, HEBP1, TRIP11, ERBB3, JUN, LOC100289058, OR5AP2, EIF2D, SYNM, SELENOP, C21orf91, HSD17B3, TYMP, CDC73, RAB8B, IP6K3,
TAFA5, PNKP, COL4A5, TMEM63A, C10orf53, GZMH, ANP32BP1, TIPIN, NT5DC1, RAD51B, CPM, OR4N2, HMG20B, TAS1R1, ITGA6, MED9, RASGRP3, SIPA1L2, SSX2B, FTL, PLXNB3, EML1, ANAPC5, RHOU, CTSZ,
UBA52, C18orf54, CCDC141, ITIH5, LIPA, ARHGAP23, HOXB2, CDKN1A, CTTNBP2, FARP2, TOM1L2, LITATS1, COXFA4L2, LOC100132831, NPC2, PNN, NOBOX, METTL14, SAR1B, APOL6, RBMS3, ENKUR, CSRP1, ZNF621, LIX1L,
CCDC13, NUDT16, MYO9B, IL38, WAS, LOC100130691, MAFF, VMA22, PDPN, PROM1, KCNH8, CTSH, TCF7, DNAJC15, CAPN13, GPC6, HAVCR2, GSTZ1, TCIRG1, HLA-L, CR1, NDRG1, SDC3, STRA6, TOR1AIP1,
KCNK5, MITF, GNG5, CCDC121, PRRG4, ZC3HAV1, CALML3, ZNF217, IL1R1, PHLDB1, DOCK9, CCNK, PPP1R8, RND2, UBL3, LDLRAD4, SLC44A1, PLEK, MFAP3L, GSN, TMEM165, FER1L4, MAN2A1, RFC1, DEPDC7,
PLCG2, SCARB1, ETS1, TMEM235, MECP2, GGT5, MRPL45P2, PLA2G12A, NTF4, GLIPR1L2, KLF3, NLRX1, OIP5, RFTN2, LOC391722, LOC440173, LIPE, ZSCAN30, TRIM16, TRADD, PMP2, MYADML, BDNF-AS, ADAM10, LIMCH1,
HBP1, FAM53B, FAN1, PSG11, TMEM63B, NIPA1, RHOC, DOK1, PRELID3A, PHF11, ZFYVE16, ZFAND3, SMAD5, NKD1, A1BG, NLRC3, NUTM2D
